CTCF_choroid plexus epithelial cell_hg19_1
Homo sapiens, Harmonizome dataset ENCODE Transcription Factor Binding Site Profiles

Set type: transcription factor binding site profile
Association: gene-transcription factor binding site profile associations by binding of transcription factor near transcription start site of gene in cell line
Measurement: transcription factor DNA-binding by ChIP-seq

Genes (2162):
A1BG-AS1, A2ML1, A4GALT, AAA1, AAAS, AACS, AADACL4, AADAT, AAGAB, AAK1, AAMDC, AAMP, AANAT, AARD, AARS1, AARS2, AARSD1, AASDH, AASDHPPT, AASS, AATF, ABCA1, ABCA11P, ABCA17P, ABCA2,
ABCA3, ABCA4, ABCA7, ABCA8, ABCB10, ABCB6, ABCB7, ABCB8, ABCB9, ABCC1, ABCC10, ABCC3, ABCC4, ABCC5, ABCD1, ABCD2, ABCD4, ABCE1, ABCF2, ABCF3, ABHD1, ABHD10, ABHD11, ABHD12, ABHD13,
ABHD14A, ABHD14A-ACY1, ABHD14B, ABHD15, ABHD17B, ABHD17C, ABHD18, ABHD2, ABHD3, ABHD4, ABHD5, ABHD6, ABHD8, ABI1, ABI2, ABI3BP, ABL1, ABLIM3, ABR, ABT1, ABTB2, ABTB3, ACAA1, ACAA2, ACACA,
ACAD10, ACAD11, ACAD8, ACAD9, ACADL, ACADM, ACADVL, ACAP2, ACAP3, ACAT1, ACAT2, ACBD3, ACBD4, ACBD5, ACBD6, ACBD7, ACCS, ACE, ACER2, ACER3, ACHE, ACIN1, ACKR3, ACLY, ACO1,
ACO2, ACOT1, ACOT11, ACOT12, ACOT13, ACOT2, ACOT4, ACOT7, ACOT8, ACOX1, ACOX2, ACP1, ACP2, ACP3, ACP6, ACRV1, ACSF2, ACSL1, ACSL3, ACSL4, ACSL5, ACSS1, ACSS2, ACSS3, ACTA2,
ACTB, ACTC1, ACTG1, ACTL10, ACTL6A, ACTL7B, ACTL8, ACTL9, ACTMAP, ACTN1, ACTR1A, ACTR1B, ACTR3, ACTR3B, ACTR6, ACTR8, ACTRT3, ACVR1, ACVR1B, ACVR1C, ACVR2A, ACY1, ACYP1, ACYP2, ADA,
ADAM10, ADAM11, ADAM12, ADAM15, ADAM17, ADAM19, ADAM22, ADAM23, ADAM28, ADAM30, ADAM32, ADAM33, ADAM9, ADAMTS1, ADAMTS10, ADAMTS12, ADAMTS14, ADAMTS15, ADAMTS16, ADAMTS17, ADAMTS19, ADAMTS2, ADAMTS20, ADAMTS3, ADAMTS4,
ADAMTS5, ADAMTS6, ADAMTS7, ADAMTS8, ADAMTS9, ADAMTS9-AS2, ADAMTSL2, ADAMTSL3, ADAMTSL4, ADAMTSL5, ADAP1, ADAP2, ADAR, ADAT1, ADAT2, ADCK1, ADCK2, ADCK5, ADCY1, ADCY4, ADCY5, ADCY8, ADCY9, ADCYAP1, ADD1,
ADD2, ADD3, ADGRA2, ADGRA3, ADGRB2, ADGRB3, ADGRD2, ADGRE2, ADGRE5, ADGRF3, ADGRG2, ADGRG3, ADGRG6, ADGRL1, ADGRL2, ADH5, ADI1, ADIG, ADIPOR1, ADIPOR2, ADIRF, ADISSP, ADK, ADM, ADM5,
ADNP, ADO, ADORA1, ADORA2B, ADPGK, ADPRH, ADPRM, ADPRS, ADRA1B, ADRA1D, ADRA2A, ADRA2B, ADRA2C, ADRB2, ADRB3, ADRM1, ADSL, ADSS1, ADSS2, AEBP1, AEBP2, AEN, AFAP1, AFAP1L1, AFAP1L2,
AFF1, AFF4, AFG3L1P, AFG3L2, AFMID, AFP, AFTPH, AGA, AGAP1, AGAP11, AGAP2, AGAP3, AGBL1, AGBL3, AGBL5, AGER, AGFG1, AGGF1, AGK, AGMAT, AGMO, AGO1, AGO2, AGO4, AGPAT2,
AGPAT5, AGPS, AGRN, AGT, AGTPBP1, AGTR1, AGTRAP, AHCTF1, AHCY, AHCYL1, AHCYL2, AHDC1, AHI1, AHNAK, AHSA1, AHSA2P, AHSG, AIDA, AIF1L, AIFM2, AIG1, AIMP1, AIMP2, AIP, AIPL1,
AIRIM, AJAP1, AJM1, AJUBA, AK2, AK3, AK5, AK7, AK9, AKAP1, AKAP12, AKAP13, AKAP5, AKAP7, AKAP8, AKAP8L, AKAP9, AKIP1, AKIRIN2, AKR1A1, AKR1B1, AKR1B15, AKR1C2, AKR1E2, AKR7A2,
AKR7A2P1, AKT1, AKT1S1, AKT2, AKTIP, ALAD, ALAS1, ALCAM, ALDH16A1, ALDH1A2, ALDH1B1, ALDH1L1, ALDH1L2, ALDH2, ALDH3A2, ALDH3B1, ALDH4A1, ALDH5A1, ALDH6A1, ALDH7A1, ALDH9A1, ALDOA, ALDOC, ALG1, ALG10,
ALG10B, ALG11, ALG12, ALG13, ALG14, ALG1L1P, ALG2, ALG3, ALG5, ALG6, ALG8, ALG9, ALK, ALKBH1, ALKBH2, ALKBH3, ALKBH4, ALKBH5, ALKBH6, ALKBH7, ALKBH8, ALLC, ALMS1, ALOX12P2, ALOX15B,
ALOXE3, ALPK3, ALPL, ALS2, ALS2CL, ALX1, ALX3, ALYREF, AMACR, AMD1, AMDHD1, AMDHD2, AMER1, AMFR, AMIGO2, AMIGO3, AMMECR1L, AMN1, AMOTL1, AMOTL2, AMPD2, AMPD3, AMPH, AMT, AMZ1,
AMZ2, AMZ2P1, ANAPC1, ANAPC10, ANAPC11, ANAPC13, ANAPC15, ANAPC16, ANAPC2, ANAPC4, ANAPC7, ANG, ANGEL1, ANGPT1, ANGPT2, ANGPTL2, ANGPTL4, ANGPTL5, ANK2, ANK3, ANKAR, ANKEF1, ANKFY1, ANKH, ANKHD1,
ANKHD1-EIF4EBP3, ANKIB1, ANKK1, ANKLE1, ANKLE2, ANKMY1, ANKMY2, ANKRA2, ANKRD10, ANKRD11, ANKRD12, ANKRD13B, ANKRD13C, ANKRD13D, ANKRD16, ANKRD17, ANKRD18A, ANKRD18B, ANKRD18DP, ANKRD19P, ANKRD2, ANKRD20A1, ANKRD20A11P, ANKRD20A2P, ANKRD20A3P,
ANKRD20A4P, ANKRD20A5P, ANKRD20A8P, ANKRD26, ANKRD28, ANKRD30BL, ANKRD31, ANKRD33B, ANKRD34A, ANKRD34C, ANKRD36, ANKRD36B, ANKRD37, ANKRD39, ANKRD42, ANKRD44, ANKRD45, ANKRD46, ANKRD49, ANKRD50, ANKRD52, ANKRD53, ANKRD6, ANKRD63, ANKRD65,
ANKRD9, ANKS1A, ANKS3, ANKS6, ANKZF1, ANLN, ANO10, ANO3, ANO6, ANO8, ANO9, ANP32B, ANP32E, ANTXR1, ANTXR2, ANTXRL, ANXA11, ANXA2, ANXA2P2, ANXA2R, ANXA3, ANXA4, ANXA5, ANXA6, ANXA7,
AOC2, AOPEP, AOX1, AP1AR, AP1B1, AP1B1P1, AP1G1, AP1G2, AP1M1, AP1S3, AP2A1, AP2A2, AP2B1, AP2M1, AP3B1, AP3M1, AP3M2, AP3S1, AP3S2, AP4B1, AP4E1, AP4M1, AP4S1, AP5M1, AP5S1,
AP5Z1, APAF1, APBA1, APBA2, APBA3, APBB1, APBB2, APBB3, APC, APEH, APEX1, APEX2, APH1A, APH1B, API5, APIP, APLF, APLN, APLP2, APMAP, APOA1, APOA5, APOB, APOBEC1, APOBEC3C,
APOBEC3F, APOBEC3G, APOBEC3H, APOC1, APOC1P1, APOC3, APOD, APOE, APOL2, APOL4, APOL5, APOL6, APOLD1, APOM, APOO, APP, APPL1, APPL2, APRT, APTX, AQP1, AQP11, AQP3, AQP6, AQP7,
AQP7P1, AQR, ARAF, ARAP1, AREG, AREL1, ARF1, ARF3, ARF4, ARF5, ARF6, ARFGAP1, ARFGAP2, ARFGAP3, ARFGEF1, ARFGEF2, ARFIP1, ARFIP2, ARFRP1, ARG2, ARGLU1, ARHGAP1, ARHGAP10, ARHGAP11A, ARHGAP11B,
ARHGAP12, ARHGAP17, ARHGAP19, ARHGAP19-SLIT1, ARHGAP20, ARHGAP21, ARHGAP22, ARHGAP23, ARHGAP24, ARHGAP26, ARHGAP27, ARHGAP29, ARHGAP31, ARHGAP4, ARHGAP40, ARHGAP42, ARHGAP5, ARHGAP5-AS1, ARHGAP6, ARHGAP8, ARHGDIA, ARHGDIB, ARHGEF1, ARHGEF10, ARHGEF10L,
ARHGEF12, ARHGEF16, ARHGEF17, ARHGEF2, ARHGEF26, ARHGEF26-AS1, ARHGEF3, ARHGEF39, ARHGEF40, ARHGEF7, ARID1A, ARID1B, ARID2, ARID3A, ARID3B, ARID4A, ARID4B, ARID5A, ARID5B, ARIH1, ARIH2, ARIH2OS, ARK2N, ARL1, ARL10,
ARL13B, ARL14EP, ARL15, ARL2, ARL2-SNX15, ARL2BP, ARL3, ARL4A, ARL4C, ARL4D, ARL5A, ARL5B, ARL5C, ARL6, ARL6IP1, ARL6IP4, ARL6IP5, ARL6IP6, ARL8B, ARL9, ARMC1, ARMC10, ARMC12, ARMC5, ARMC6,
ARMC8, ARMC9, ARMCX3, ARMCX4, ARMCX5, ARMCX5-GPRASP2, ARMCX6, ARMH1, ARMH4, ARPC1A, ARPC2, ARPC3, ARPC4, ARPC4-TTLL3, ARPC5, ARPC5L, ARPIN, ARPIN-AP3S2, ARPP19, ARRB1, ARRB2, ARRDC1-AS1, ARRDC3, ARSA, ARSB,
ARSI, ARSJ, ARSK, ART4, ART5, ARTN, ARV1, ARVCF, ASAH1, ASAH2B, ASAP1, ASAP1-IT1, ASAP2, ASAP3, ASB1, ASB16, ASB16-AS1, ASB3, ASB6, ASB7, ASB8, ASB9P1, ASCC1, ASCC2, ASCC3,
ASCL2, ASF1A, ASF1B, ASGR1, ASH1L, ASH2L, ASIC1, ASIP, ASL, ASNS, ASNSD1, ASPH, ASPHD1, ASRGL1, ASS1, ASTE1, ASTL, ASTN2, ASXL1, ASXL2, ATAD1, ATAD2, ATAD2B, ATAD3A, ATAD5,
ATCAY, ATE1, ATF1, ATF2, ATF3, ATF4, ATF5, ATF6, ATF6B, ATF7, ATF7IP, ATF7IP2, ATG101, ATG12, ATG13, ATG14, ATG16L1, ATG16L2, ATG2A, ATG2B, ATG3, ATG4C, ATG5, ATG7, ATG9A,
ATL1, ATL2, ATL3, ATM, ATMIN, ATN1, ATOH7, ATOH8, ATOX1, ATP10D, ATP11B, ATP12A, ATP13A1, ATP1A1, ATP1A1-AS1, ATP1B1, ATP1B3, ATP2A1, ATP2A2, ATP2A3, ATP2B4, ATP5F1A, ATP5F1B, ATP5F1D, ATP5F1E,
ATP5IF1, ATP5MC2, ATP5MC3, ATP5ME, ATP5MG, ATP5MJ, ATP5PB, ATP5PD, ATP5PF, ATP5PO, ATP6AP1, ATP6V0A1, ATP6V0A4, ATP6V0B, ATP6V0C, ATP6V0CP3, ATP6V0D1, ATP6V0E1, ATP6V0E2, ATP6V1A, ATP6V1B2, ATP6V1C1, ATP6V1D, ATP6V1F, ATP6V1G1,
ATP6V1G2, ATP6V1H, ATP7A, ATP7B, ATP8A1, ATP8B2, ATP8B3, ATP8B5P, ATP9A, ATP9B, ATPAF2, ATR, ATRAID, ATRIP, ATRN, ATRNL1, ATXN1, ATXN10, ATXN1L, ATXN2, ATXN2L, ATXN3, ATXN7L1, ATXN7L2, ATXN7L3,
ATXN7L3B, AUH, AUP1, AURKA, AURKAIP1, AUTS2, AVIL, AVPI1, AVPR1A, AVPR1B, AVPR2, AXDND1, AXIN1, AXIN2, AXL, AZGP1P1, AZI2, AZIN1, AZIN2, B2M, B3GALNT2, B3GALT4, B3GALT6, B3GAT2, B3GAT3,
B3GLCT, B3GNT2, B3GNT3, B3GNT5, B3GNT7, B3GNT8, B3GNT9, B4GALNT1, B4GALNT4, B4GALT1, B4GALT3, B4GALT4, B4GALT5, B4GALT6, B4GALT7, B9D1, BABAM2, BACC1, BACE1, BACE2, BACH2, BAD, BAG1, BAG2, BAG3,
BAG4, BAG5, BAHCC1, BAHD1, BAIAP2, BAIAP2L1, BAK1, BAMBI, BANF1, BANK1, BANP, BAP1, BARD1, BARHL1, BARX2, BASP1, BATF2, BATF3, BAX, BAZ1A, BAZ1B, BAZ2A, BAZ2B, BBIP1, BBOF1,
BBOX1, BBS1, BBS10, BBS12, BBS2, BBS4, BBS5, BBS9, BBX, BCAM, BCAP29, BCAP31, BCAR3, BCAS2, BCAS4, BCAT1, BCAT2, BCCIP, BCDIN3D, BCKDHA, BCKDHB, BCL10, BCL11A, BCL11B, BCL2,
BCL2L1, BCL2L10, BCL2L11, BCL2L12, BCL2L13, BCL2L14, BCL6, BCL6B, BCL7A, BCL7C, BCL9, BCL9L, BCLAF1, BCO2, BCOR, BCR, BCRP2, BCS1L, BDH2, BDKRB1, BDKRB2, BDNF, BDNF-AS, BDP1, BECN1,
BEND3, BEND6, BEST4, BET1, BET1L, BEX1, BFAR, BGN, BHLHA9, BHLHE40, BHLHE41, BHMT, BICC1, BICD1, BICD2, BICDL1, BICDL3P, BID, BIK, BIN1, BIRC2, BIRC3, BIRC7, BIVM, BKGD,
BLCAP, BLID, BLM, BLMH, BLOC1S1, BLOC1S1-RDH5, BLOC1S2, BLOC1S3, BLOC1S4, BLOC1S5, BLOC1S5-TXNDC5, BLOC1S6, BLVRA, BLVRB, BMAL1, BMERB1, BMF, BMI1, BMP1, BMP2, BMP2K, BMP6, BMPER, BMPR1A, BMPR1B,
BMPR2, BMS1, BMS1P4, BNC1, BNC2, BNIP1, BNIP2, BNIP3, BNIP3L, BOC, BOD1, BOD1L1, BOLA1, BOLA3, BOLA3-DT, BOLL, BORA, BORCS6, BORCS7, BORCS7-ASMT, BPGM, BPI, BPIFA2, BPNT1, BPTF,
BRAF, BRAP, BRAT1, BRCA1, BRCA2, BRD1, BRD3, BRD4, BRD7, BRD8, BRD9, BRF2, BRI3, BRI3BP, BRINP3, BRIP1, BRIX1, BRK1, BRMS1, BRMS1L, BROX, BRPF1, BRPF3, BRSK1, BRSK2,
BRWD1, BRWD1-AS1, BRWD3, BSCL2, BSDC1, BSPRY, BTBD1, BTBD10, BTBD16, BTBD17, BTBD18, BTBD19, BTBD6, BTBD7, BTBD8, BTC, BTD, BTF3, BTF3L4, BTG1, BTG2, BTG3, BTG4, BTN2A1, BTN2A2,
BTN2A3P, BTRC, BUB1, BUB3, BUD13, BUD31, BYSL, BZW1, BZW2, C10orf67, C10orf88, C10orf90, C10orf95, C11orf16, C11orf21, C11orf24, C11ORF48, C11orf52, C11orf58, C11orf65, C11orf68, C11orf71, C11orf86, C11orf87, C11orf96,
C12orf42, C12orf43, C12orf56, C12orf57, C12orf60, C12orf71, C14orf119, C14orf132, C15orf40, C15orf61, C16orf86, C16orf95, C17orf100, C17orf107, C17orf58, C17orf75, C18ORF21, C18orf32, C18orf54, C19orf12, C19orf25, C19orf44, C19orf47, C19orf48P, C19orf53,
C19orf73, C1GALT1, C1GALT1C1, C1orf115, C1orf122, C1orf159, C1orf174, C1orf198, C1orf21, C1orf210, C1orf216, C1orf220, C1orf35, C1orf50, C1orf52, C1orf54, C1orf56, C1orf74, C1QB, C1QBP, C1QC, C1QL1, C1QL2, C1QL3, C1QL4,
C1QTNF1, C1R, C1RL, C1RL-AS1, C1S, C20orf141, C20orf203, C20orf96, C21orf58, C21orf91, C22orf23, C22orf46P, C2CD2, C2CD3, C2CD4A, C2CD4D, C2CD5, C2orf15, C2orf42, C2orf66, C2orf68, C2orf69, C2orf81, C3orf18, C3orf36,
C3orf38, C3orf49, C3orf52, C3orf62, C3orf80, C4orf33, C4orf36, C4orf46, C5AR1, C5orf15, C5orf22, C5orf24, C5orf34, C6orf118, C6orf120, C6orf132, C6orf141, C6orf52, C6orf62, C6orf89, C7orf25, C7orf57, C8G, C8orf33, C8orf34,
C8orf44, C8orf44-SGK3, C8orf48, C8orf58, C8orf76, C8orf82, C9orf163, C9orf40, C9orf43, C9orf50, C9orf72, C9orf78, C9orf85, CA11, CA12, CA13, CA14, CA2, CA9, CAAP1, CAB39, CAB39L, CABCOCO1, CABLES1, CABLES2,
CABP1, CACFD1, CACHD1, CACNA1C, CACNA1H, CACNA1S, CACNA2D1, CACNB2, CACNB3, CACNB4, CACNG7, CACNG8, CACTIN, CACUL1, CACYBP, CAD, CADM1, CADM2, CADPS2, CAGE1, CAHM, CALB1, CALB2, CALCA, CALCB,
CALCOCO2, CALCRL, CALHM2, CALM1, CALM2, CALM3, CALR, CALR3, CALU, CAMK1D, CAMK2B, CAMK2D, CAMK4, CAMKK1, CAMKK2, CAMKMT, CAMLG, CAMTA1, CAMTA2, CAND1, CAND2, CANX, CAP1, CAP2, CAPG,
CAPN1, CAPN10, CAPN11, CAPN15, CAPN2, CAPN5, CAPN7, CAPNS1, CAPRIN1, CAPRIN2, CAPS2, CAPSL, CAPZA1, CAPZA2, CAPZB, CARD6, CARD8, CARD9, CARF, CARINH, CARM1, CARNMT1, CARS1, CARS2, CASC15,
CASC2, CASD1, CASK, CASKIN1, CASKIN2, CASP10, CASP2, CASP3, CASP6, CASP7, CASP8, CASP8AP2, CASP9, CASS4, CAST, CAT, CATIP, CATSPER2P1, CATSPER4, CATSPERD, CATSPERE, CATSPERG, CATSPERT, CAV1, CBARP,
CBFA2T2, CBFB, CBL, CBLB, CBLC, CBLL1, CBLN2, CBLN3, CBR4, CBX1, CBX2, CBX3, CBX3P2, CBX4, CBX5, CBX6, CBX8, CBY1, CBY3, CC2D1B, CC2D2A, CC2D2B, CCAR1, CCBE1, CCDC102A,
CCDC102B, CCDC106, CCDC107, CCDC110, CCDC112, CCDC117, CCDC12, CCDC121, CCDC122, CCDC124, CCDC127, CCDC134, CCDC136, CCDC137, CCDC138, CCDC14, CCDC142, CCDC144A, CCDC144BP, CCDC144CP, CCDC144NL, CCDC146, CCDC148, CCDC149, CCDC15,
CCDC150, CCDC154, CCDC157, CCDC159, CCDC163, CCDC169, CCDC169-SOHLH2, CCDC171, CCDC174, CCDC175, CCDC178, CCDC18, CCDC180, CCDC184, CCDC186, CCDC24, CCDC25, CCDC28A, CCDC28B, CCDC32, CCDC33, CCDC34, CCDC38, CCDC39, CCDC40,
CCDC42, CCDC43, CCDC47, CCDC50, CCDC51, CCDC59, CCDC6, CCDC63, CCDC66, CCDC68, CCDC69, CCDC7, CCDC71L, CCDC73, CCDC8, CCDC80, CCDC82, CCDC83, CCDC85A, CCDC85B, CCDC85C, CCDC86, CCDC87, CCDC88A, CCDC88B,
CCDC88C, CCDC89, CCDC90B, CCDC92, CCDC93, CCDC97, CCDC9B, CCER1, CCKBR, CCL1, CCL20, CCL27, CCM2, CCNA2, CCNB1, CCNB1IP1, CCNB2, CCNC, CCND1, CCND2, CCND3, CCNDBP1, CCNE2, CCNF, CCNG1,
CCNG2, CCNH, CCNI, CCNI2, CCNJ, CCNJL, CCNK, CCNL1, CCNL2, CCNO, CCNT1, CCNT2, CCNYL1, CCP110, CCPG1, CCR1, CCR10, CCR5, CCR9, CCRL2, CCS, CCSAP, CCSER2, CCT2, CCT3,
CCT4, CCT5, CCT6A2P, CCT6A3P, CCT6B, CCT7, CCT8, CCZ1, CCZ1B, CD14, CD151, CD160, CD164, CD1B, CD1D, CD200, CD209, CD22, CD24, CD274, CD276, CD2AP, CD2BP2, CD300LG, CD302,
CD320, CD38, CD44, CD46, CD47, CD55, CD58, CD59, CD6, CD63, CD72, CD80, CD81, CD82, CD83, CD8A, CD9, CD93, CDA, CDADC1, CDAN1, CDC123, CDC14A, CDC14B, CDC16,
CDC20, CDC20B, CDC23, CDC25A, CDC25B, CDC25C, CDC26, CDC27, CDC34, CDC37, CDC37L1, CDC40, CDC42, CDC42BPA, CDC42BPB, CDC42BPG, CDC42EP1, CDC42EP2, CDC42EP3, CDC42EP4, CDC42SE1, CDC42SE2, CDC45, CDC7, CDC73,
CDCA3, CDCA4, CDCA5, CDCA7, CDCA7L, CDCA8, CDCP1, CDH11, CDH12, CDH13, CDH2, CDH22, CDH23, CDH24, CDH3, CDH4, CDH6, CDH9, CDHR2, CDHR4, CDIN1, CDIP1, CDIPT, CDK1, CDK10,
CDK11A, CDK11B, CDK12, CDK13, CDK14, CDK15, CDK17, CDK18, CDK20, CDK2AP1, CDK2AP2, CDK3, CDK4, CDK5, CDK5R1, CDK5RAP1, CDK5RAP3, CDK6, CDK8, CDK9, CDKL1, CDKL2, CDKL3, CDKL4, CDKN1A,
CDKN1B, CDKN1C, CDKN2A, CDKN2A-AS1, CDKN2AIP, CDKN2B, CDKN2B-AS1, CDKN2C, CDKN2D, CDKN3, CDNF, CDO1, CDON, CDPF1, CDR2, CDR2L, CDRT15P3, CDRT4, CDRT7, CDS1, CDS2, CDT1, CDV3, CDX1, CDYL2,
CEACAM1, CEACAM3, CEACAM5, CEACAM6, CEACAM8, CEBPA, CEBPB, CEBPD, CEBPE, CEBPG, CEBPZ, CECR3, CELF1, CELF2, CELF3, CELF4, CELF5, CELSR1, CELSR3, CEMIP, CEMP1, CENATAC, CEND1, CENPA, CENPB,
CENPBD1P, CENPC, CENPF, CENPH, CENPL, CENPM, CENPN, CENPO, CENPP, CENPS, CENPS-CORT, CENPT, CENPU, CENPV, CENPW, CEP104, CEP112, CEP120, CEP126, CEP135, CEP15, CEP152, CEP162, CEP164, CEP170,
CEP19, CEP192, CEP290, CEP295, CEP350, CEP44, CEP55, CEP57, CEP57L1, CEP63, CEP70, CEP76, CEP83, CEP85, CEP85L, CEP89, CEP95, CEPT1, CERCAM, CERK, CERKL, CERS1, CERS2, CERS5, CERS6,
CES3, CES4A, CETN3, CETN4P, CFAP119, CFAP126, CFAP157, CFAP161, CFAP184, CFAP20, CFAP206, CFAP20DC, CFAP210, CFAP276, CFAP298, CFAP299, CFAP300, CFAP36, CFAP410, CFAP418, CFAP44, CFAP45, CFAP46, CFAP52, CFAP53,
CFAP58, CFAP61, CFAP68, CFAP69, CFAP73, CFAP77, CFAP90, CFAP97, CFAP97D1, CFD, CFDP1, CFL1, CFL1P1, CFLAR, CFLAR-AS1, CFP, CFTR, CGB1, CGB2, CGB7, CGGBP1, CGN, CGNL1, CGRRF1, CH25H,
CHAC1, CHAC2, CHAF1A, CHAF1B, CHAMP1, CHCHD1, CHCHD10, CHCHD2, CHCHD3, CHCHD4, CHCHD5, CHCHD6, CHCT1, CHD1L, CHD2, CHD3, CHD4, CHD5, CHD6, CHD7, CHD9, CHDH, CHEK1, CHEK2, CHERP,
CHFR, CHGB, CHI3L2, CHIC2, CHKA, CHKB, CHKB-CPT1B, CHLSN, CHMP1A, CHMP1B, CHMP2A, CHMP2B, CHMP3, CHMP4A, CHMP4C, CHMP5, CHMP6, CHN1, CHN2, CHORDC1, CHP1, CHPF, CHPF2, CHPT1, CHRAC1,
CHRDL2, CHRM1, CHRNA1, CHRNA3, CHRNA5, CHRNA7, CHRNB1, CHRNB4, CHRND, CHRNE, CHST11, CHST12, CHST13, CHST14, CHST15, CHST2, CHST3, CHST7, CHSY1, CHSY3, CHTF18, CHTF8, CHTOP, CHUK, CHURC1,
CHURC1-FNTB, CIAO1, CIAPIN1, CIART, CIB1, CIB2, CIB3, CIB4, CIDEA, CIDEB, CIDECP1, CILP, CIMIP2C, CIMIP5, CIMIP6, CIPC, CIRBP, CIRBP-AS1, CIROZ, CIRSR, CISD1, CISD2, CISD3, CISH, CIT,
CITED1, CITED2, CITED4, CIZ1, CKAP2L, CKAP4, CKAP5, CKB, CKLF, CKLF-CMTM1, CKS1B, CKS2, CLASP1, CLASP2, CLASRP, CLCF1, CLCN2, CLCN3, CLCNKB, CLDN1, CLDN11, CLDN12, CLDN2, CLDN23, CLDN4,
CLDN5, CLDN6, CLDN7, CLDND2, CLEC11A, CLEC12B, CLEC14A, CLEC16A, CLGN, CLHC1, CLIC3, CLIC4, CLIC6, CLINT1, CLIP1, CLIP2, CLIP3, CLIP4, CLK2, CLK4, CLMB, CLMP, CLN3, CLN5, CLN6,
CLNS1A, CLOCK, CLPB, CLPP, CLPSL2, CLPTM1L, CLPX, CLSPN, CLSTN1, CLSTN2, CLSTN3, CLTA, CLTB, CLTC, CLTCL1, CLU, CLUHP3, CLUL1, CLYBL, CMAHP, CMBL, CMC1, CMC2, CMIP, CMKLR1,
CMPK1, CMPK2, CMSS1, CMTM2, CMTM3, CMTM4, CMTM6, CMTM7, CMTM8, CMTR1, CMTR2, CNDP2, CNEP1R1, CNGA3, CNIH1, CNIH4, CNKSR1, CNKSR2, CNKSR3, CNN3, CNNM2, CNNM3, CNNM4, CNOT1, CNOT10,
CNOT11, CNOT2, CNOT3, CNOT4, CNOT6, CNOT6L, CNOT7, CNOT8, CNP, CNPPD1, COA8, COQ8A, COQ8B, COXFA4L3, CPAP, CPLANE1, CRMA, CRYBG1, CYBC1, CYREN, DEMA1, DEPP1, DIPK2A, DMAC2, DMAC2L,
DNAAF8, DNAAF9, DNAI7, DOCK8-AS1, DORIP1, DRC12, DRC2, EMSY, EPCIP-AS1, EPOP, ERG28, FAAP100, FAAP20, FAAP24, FAM120A2P, FAM194C, FAM241A, FAM241B, FERRY3, FIMP1, FIRRM, FMC1, FSAF1, FYB2, GOLM2,
GON7, GPAT4, GRK2, HAPSTR1, HDHD5, HDHD5-AS1, HDIP1, HIKESHI, HOATZ, HPF1, HROB, IFT38, IFTAP, IL40, ILRUN, INAVA, INTS13, INTS15, JHY, KCNJ5-AS1, KICS2, KNL1, KYAT1, KYAT3, LIAT1,
LINC01621, LINC02870, LINC02872, LINC02875, LINC02902, LINC02908, LINC02913, LINC03040, LINC03042, LINC03124, LTAP1, MACIR, MAIP1, MAPDA, MCUB, MEIOC, METTL26, MICOS13, MIR1915HG, MIR646HG, MISO1, MIX23, MOSMO, MRNIP, MTNAP1,
MTRES1, MTRFR, MYG1, NAXD, NAXE, NCBP3, NDUFAF8, NICOL1, NKAPD1, NOCT, NOPCHAP1, ODAD1, ODAD3, ODAPH, ODR4, PALM2AKAP2, PCOTH, PEAK3, PEX39, PGCKA1, PIERCE1, PKD1L1-AS1, POLR1G, POPDC1, POPDC1-AS1,
PRMT2IP, PRXL2C, QNG1, QTGAL, RAB5IF, RBIS, REX1BD, RIOX1, RMC1, RMP64, RPP38-DT, RRM2, RTL10, RTRAF, RUSF1, S1PR3, SAMTOR, SAXO5, SELENOH, SGF29, SLF1, SLIRP-OT1, SMIM29, SNHG32, SNORC,
SOFU1, SPACDR, SPINDOC, SPMIP4, SPOUT1, SPRING1, STMP1, STUM, SVBP, TEDC1, TEX55, TIMM29, TLE5, TMEM121B, TMEM250, TMEM266, TMEM267, TMEM268, TOP6BL, TRAPPC14, TRIR, TRMO, TSPOAP1, TWNK, UQCC4,
UQCC6, UTP4, VMA22, VPS35L, VPS50, VSIR, XTBD1, YJU2, YJU2B, YWHAH-AS1, ZFTA, ZNF22-AS1
